Paracoccus pantotrophus: curated Gene Ontology annotations
Source: UniProt-GOA
Evidence codes: IDA direct assay; IPI physical interaction

sulfur oxidation (biological process, GO:0019417)
- soxA (L-cysteine S-thiosulfotransferase subunit SoxA): involved in, IDA PMID:10940005

electron transfer activity (molecular function, GO:0009055)
- soxA: enables, IDA PMID:17547421; enables, IDA PMID:10940005

heme binding (molecular function, GO:0020037)
- soxA: enables, IDA PMID:16297640; enables, IDA PMID:17547421; enables, IDA PMID:10940005

iron ion binding (molecular function, GO:0005506)
- soxA: enables, IDA PMID:16297640; enables, IDA PMID:17547421; enables, IDA PMID:10940005

metal ion binding (molecular function, GO:0046872)
- soxA: enables, IDA PMID:10940005

oxidoreductase activity (molecular function, GO:0016491)
- soxA: enables, IDA PMID:17547421; enables, IDA PMID:10940005

oxidoreductase activity, acting on a sulfur group of donors, cytochrome as acceptor (molecular function, GO:0016669)
- soxA: enables, IDA PMID:17547421; enables, IDA PMID:10940005

protein binding (molecular function, GO:0005515)
- suyB ((2R)-sulfolactate sulfo-lyase subunit beta): enables, IPI with UniProtKB:Q58Y44 PMID:15758220
- suyA ((2R)-sulfolactate sulfo-lyase subunit alpha): enables, IPI with UniProtKB:Q58Y43 PMID:15758220

protein heterodimerization activity (molecular function, GO:0046982)
- soxA: enables, IDA PMID:16297640; enables, IDA PMID:17547421; enables, IDA PMID:10940005

sulfolactate sulfo-lyase activity (molecular function, GO:0034010)
- suyB: enables, IDA PMID:15758220
- suyA: enables, IDA PMID:15758220

sulfurtransferase activity (molecular function, GO:0016783)
- soxA: enables, IDA PMID:10940005

thiosulfate-cyanide sulfurtransferase activity (molecular function, GO:0004792)
- soxA: enables, IDA PMID:16297640; enables, IDA PMID:17547421

zinc ion binding (molecular function, GO:0008270)
- soxA: enables, IDA PMID:16297640

cytochrome complex (cellular component, GO:0070069)
- soxA: part of, IDA PMID:16297640; part of, IDA PMID:17547421; part of, IDA PMID:10940005

cytoplasm (cellular component, GO:0005737)
- suyB: located in, IDA PMID:15758220
- suyA: located in, IDA PMID:15758220

periplasmic space (cellular component, GO:0042597)
- soxA: located in, IDA PMID:17547421; located in, IDA PMID:10940005
